46 XX gonadal dysgenesis
Homo sapiens, Alliance of Genome Resources disease annotations

A gonadal dysgenesis that is characterized by the lack of functional ovaries to induce puberty in an otherwise 46,XX female.

Identifier: DOID:14450
Synonyms: Gonadal Dysgenesis, XX Type; Ovarian Dysgenesis; Pure Gonadal Dysgenesis, 46,XX; XXGD; XX Gonadal Dysgenesis
Parent terms: is a gonadal dysgenesis; is a 46, XX Disorders of Sex Development; is a Primary Ovarian Failure
Child terms with annotated genes: ovarian dysgenesis 9 (1); ovarian dysgenesis 10 (1); ovarian dysgenesis 1 (1); ovarian dysgenesis 2 (1); ovarian dysgenesis 3 (1); ovarian dysgenesis 4 (1); ovarian dysgenesis 5 (1); ovarian dysgenesis 6 (1); ovarian dysgenesis 7 (1); ovarian dysgenesis 8 (1); 46,XX sex reversal 1 (1); 46,XX sex reversal 2 (1)
Evidence codes: IAGP association of genotype and phenotype; IEA electronic annotation

Associated genes (4):
- NUP107 (nucleoporin 107): implicated via orthology, IEA based on Nup107 (Dme)
- FSHR (follicle stimulating hormone receptor): implicated, IAGP PMID:7553856
- FANCL (FA complementation group L): implicated via orthology, IEA based on Fancl (Mmu)
- HROB (homologous recombination factor with OB-fold): implicated, IAGP

Further genes annotated to more specific terms (10):
SOX9, SRY, MRPS22, PSMC3IP, SPIDR, ZSWIM7, ESR2, MCM9, BMP15, SOHLH1
